IGHV3-7 (Homo sapiens): relations recorded in curated interaction databases

IGHV3-7 interacts with IGHG1 (IntAct) [PMID 15174051].